GO term: chlorophyll cycle
Species: Arabidopsis thaliana
Database: Gene Ontology annotations
Description: A cyclic series of interconversions involving chlorophyll a, chlorophyll b and several chlorophyllide intermediates.
Identifier: GO:0033354
Parent terms: is a chlorophyll metabolic process
Aspect: biological process
Evidence codes: IBA biological aspect of ancestor; IDA direct assay

Genes annotated directly (1):
- HCAR (coenzyme F420 hydrogenase family / dehydrogenase, beta subunit family): acts upstream of or within, IDA PMID:21934147 | involved in, IBA
